Organism: Mus musculus
Source: NCI-Nature Pathway Interaction Database, Enrichment Map gene sets
Note: members projected from human orthologs

Genes (38):
Mmp1a, Sdcbp, Sdc1, Bsg, Hgf, Col4a4, Col4a1, Col2a1, Mapk3, Hpse, Col6a3, Mmp7, Mmp9, Fgf15, Ccl5, Col5a2, Prkaca, Col1a1, Tgfb1, Col5a1, Col4a6, Col1a2, Ppib, Lama5, Met,
Col3a1, Col6a1, Fgfr3, Fgf23, Col7a1, Col6a2, Col4a5, Fgfr4, Cask, Col11a1, Mapk1, Col11a2, Col4a3

Pathway: Syndecan-1-mediated signaling events
